Set: PMC2806370__F2
Species: Homo sapiens
Database: Harmonizome dataset PFOCR Pathway Figure Associations 2024
Description: Cell cycle pathway gene expression (Pathway Figure Optical Character Recognition, )
Study: PMC2806370
Link: https://pfocr.wikipathways.org/figures/PMC2806370__F2.html
Set type: pathway
Association: protein-pathway associations extracted from figures in published literature
Measurement: association by literature curation

Genes (84):
CHEK1, CHEK2, MPEG1, E2F2, GADD45A, CDK2, E2F1, BUB1, E2F3, MCM4, SMC1A, CDC25A, ABL1, CDK6, PKMYT1, SKP2, TGFB1, CDH1, CCNB2, CDC16, CDC20, SMAD3, HDAC4, CDC25C, CDKN1B,
PRKDC, CDC23, RBL1, MCM3, RB1, ANAPC1, SMAD4, YWHAG, CCNA1, CDC6, ATR, CCND3, MCM2, E2F5, ANAPC4, TBC1D8, SKP1, E2F4, CDC14A, MDM2, BUB3, MCM6, CCND2, ANAPC11, ATM,
PTTG2, ANAPC7, PCNA, CCNH, E2F6, CCNE1, HDAC3, CCNA2, GSK3B, PLK1, TGFBR2, EP300, ESPL1, WEE1, MCM7, HDAC6, PTTG1, HDAC1, UBE2F, TGFB2, CCND1, CCNE2, TP53, CCNB1, ANAPC10,
BUB1B, TGFBR3, HDAC2, CDK4, APC2, CDC7, CCNB3, CDC27, BMP2
